habenula development
Danio rerio, ZFIN single-gene phenotypes, by affected structure or process

The progression of the habenula over time from its initial formation until its mature state. The habenula is the group of nuclei that makes up the stalk of the pineal gland.

Identifier: GO:0021986
Parent terms: is a animal gross anatomical part developmental process; part of epithalamus development
Aspect: biological process

Genes whose perturbation gives this phenotype (11):
- noto (notochord homeobox): (process quality) noto<n1/n1>; sqet11Et ZDB-PUB-160619-4
- sec61a1a (SEC61 translocon subunit alpha 1a): (disrupted) sec61a1a<c163/c163> (AB) ZDB-PUB-111011-18
- mib1 (MIB E3 ubiquitin protein ligase 1): (disrupted) mib1<ta52b/ta52b> ZDB-PUB-070122-14
- sox2 (SRY-box transcription factor 2): (process quality) WT + MO6-sox2 ZDB-PUB-140410-26
- bsx (brain specific homeobox): (decreased process quality) bsx<m1376/m1376> (AB/TL) ZDB-PUB-180628-2
- kctd12.2 (potassium channel tetramerization domain containing 12, tandem duplicate 2): (process quality) kctd12.2<fh312/fh312> (AB) ZDB-PUB-110713-37
- daam1a (dishevelled associated activator of morphogenesis 1a): (disrupted) WT + MO2-daam1a ZDB-PUB-130927-28; (process quality) rw0110bTg + MO2-daam1a ZDB-PUB-130927-28; (process quality) WT + MO2-daam1a ZDB-PUB-130927-28
- pitx2 (paired-like homeodomain 2): (process quality) WT + MO5-pitx2 ZDB-PUB-140513-407; (process quality) WT + MO9-pitx2 ZDB-PUB-140513-407
- med12 (mediator complex subunit 12): (disrupted) med12<vu304/vu304> ZDB-PUB-131203-11
- fgf8a (fibroblast growth factor 8a): (decreased process quality) fgf8a<x15/x15> ZDB-PUB-140913-6
- ulk2 (unc-51 like autophagy activating kinase 2): (disrupted) WT + MO2-ulk2 ZDB-PUB-130927-28; (process quality) AB + MO2-ulk2 ZDB-PUB-110713-37
